Organism: Homo sapiens
Source: miEAA, NPInter mature

microRNAs (134):
- hsa-miR-195-3p
- hsa-miR-369-3p
- hsa-miR-556-3p
- hsa-miR-379-3p
- hsa-miR-424-3p
- hsa-miR-382-5p
- hsa-miR-890
- hsa-miR-516a-3p
- hsa-miR-148b-3p
- hsa-miR-326
- hsa-miR-194-3p
- hsa-miR-520a-3p
- hsa-miR-138-2-3p
- hsa-miR-3149
- hsa-miR-624-3p
- hsa-miR-338-3p
- hsa-miR-92b-3p
- hsa-miR-130b-3p
- hsa-miR-200b-3p
- hsa-miR-3164
- hsa-miR-129-2-3p
- hsa-miR-1292-5p
- hsa-miR-4320
- hsa-miR-30a-3p
- hsa-miR-2113
- hsa-miR-545-3p
- hsa-miR-1289
- hsa-miR-513a-3p
- hsa-miR-623
- hsa-miR-767-3p
- hsa-miR-124-3p
- hsa-miR-657
- hsa-miR-22-3p
- hsa-miR-1537-3p
- hsa-miR-33b-3p
- hsa-miR-1468-5p
- hsa-miR-30e-3p
- hsa-miR-10a-3p
- hsa-miR-27b-3p
- hsa-miR-519d-3p
- hsa-miR-106b-3p
- hsa-miR-125b-1-3p
- hsa-miR-512-3p
- hsa-miR-20b-3p
- hsa-miR-892b
- hsa-miR-20a-3p
- hsa-miR-3190-5p
- hsa-miR-3182
- hsa-miR-29b-2-5p
- hsa-miR-526b-3p
- hsa-miR-548l
- hsa-miR-107
- hsa-miR-502-3p
- hsa-miR-429
- hsa-miR-93-3p
- hsa-miR-7-1-3p
- hsa-miR-4252
- hsa-miR-92a-1-5p
- hsa-miR-367-3p
- hsa-miR-145-3p
- hsa-miR-202-3p
- hsa-miR-1283
- hsa-miR-101-3p
- hsa-miR-128-3p
- hsa-miR-4328
- hsa-miR-337-3p
- hsa-miR-4314
- hsa-miR-3120-3p
- hsa-miR-32-3p
- hsa-miR-363-3p
- hsa-miR-378a-3p
- hsa-miR-3145-3p
- hsa-miR-190b-5p
- hsa-miR-506-3p
- hsa-miR-488-3p
- hsa-miR-411-3p
- hsa-miR-106a-3p
- hsa-miR-15a-3p
- hsa-miR-569
- hsa-miR-30c-1-3p
- hsa-miR-1246
- hsa-miR-16-1-3p
- hsa-miR-30b-3p
- hsa-miR-26a-2-3p
- hsa-miR-25-3p
- hsa-miR-6838-5p
- hsa-miR-516b-3p
- hsa-miR-632
- hsa-miR-1322
- hsa-miR-409-3p
- hsa-miR-1272
- hsa-miR-2053
- hsa-miR-27a-3p
- hsa-miR-1237-3p
- hsa-miR-933
- hsa-miR-2115-3p
- hsa-miR-519e-3p
- hsa-miR-192-3p
- hsa-miR-330-3p
- hsa-miR-659-3p
- hsa-miR-103a-2-5p
- hsa-miR-4291
- hsa-miR-33a-3p
- hsa-miR-570-3p
- hsa-miR-587
- hsa-miR-1183
- hsa-miR-586
- hsa-miR-30d-3p
- hsa-miR-654-3p
- hsa-miR-346
- hsa-miR-3154
- hsa-miR-3192-5p
- hsa-miR-7-2-3p
- hsa-miR-515-3p
- hsa-miR-200c-3p
- hsa-miR-1305
- hsa-miR-98-5p
- hsa-miR-205-3p
- hsa-miR-1262
- hsa-miR-1227-3p
- hsa-miR-487b-3p
- hsa-miR-15b-3p
- hsa-miR-590-3p
- hsa-miR-497-3p
- hsa-miR-29a-3p
- hsa-miR-489-3p
- hsa-miR-126-3p
- hsa-miR-3200-3p
- hsa-miR-944
- hsa-miR-4288
- hsa-miR-4312
- hsa-miR-2116-3p
- hsa-miR-609
- hsa-miR-188-3p

microRNA set: KIF1B
